Organism: Homo sapiens
Source: Harmonizome dataset GeneRIF Biological Term Annotations
Set type: biological term
Association: gene-biological term associations from literature-supported statements describing functions of genes
Measurement: association by literature curation

Genes (28):
CCL11, CCL17, CCL2, CCL22, CCL24, CCL26, CCL5, CCL7, CCR3, CXCL11, CXCL8, CYSLTR1, ELAVL1, IFNG, IGHE, IL13, IL33, IL4, IL5, IL6, LGALS9, MAPK14, PAWR, PON2, STAT6,
TNF, TPSAB1, VCAM1

Gene set: eotaxin
